Organism: Homo sapiens
Source: miEAA, miRTarBase mature

microRNAs (22):
- hsa-miR-342-3p
- hsa-miR-193b-5p
- hsa-miR-542-3p
- hsa-miR-22-3p
- hsa-miR-4667-5p
- hsa-miR-330-5p
- hsa-miR-1304-3p
- hsa-miR-637
- hsa-miR-4284
- hsa-miR-6855-5p
- hsa-miR-1-3p
- hsa-miR-4772-3p
- hsa-let-7b-5p
- hsa-miR-6890-3p
- hsa-miR-8089
- hsa-miR-326
- hsa-miR-7155-5p
- hsa-miR-3170
- hsa-miR-34a-5p
- hsa-miR-4700-5p
- hsa-miR-137-3p
- hsa-miR-24-3p

microRNA set: BMP7
